establishment of skin barrier
Homo sapiens, Harmonizome dataset GO Biological Process Annotations 2023

Establishment of the epithelial barrier, the functional barrier in the skin that limits its permeability. (Gene Ontology, GO_0061436)

Link: http://amigo.geneontology.org/amigo/term/GO_0061436
Set type: biological process
Association: gene-biological process associations from curated gene annotations
Measurement: association by literature curation

Genes (20):
- ABCA12 (ATP binding cassette subfamily A member 12)
- ALOX12 (arachidonate 12-lipoxygenase, 12S type)
- ALOX12B (arachidonate 12-lipoxygenase, 12R type)
- ALOXE3 (arachidonate epidermal lipoxygenase 3)
- CLDN1 (claudin 1)
- CLDN4 (claudin 4)
- FA2H (fatty acid 2-hydroxylase)
- FGFR1 (fibroblast growth factor receptor 1)
- FLG2 (filaggrin 2)
- HRNR (hornerin)
- IL18 (interleukin 18)
- KDF1 (keratinocyte differentiation factor 1)
- KRT16 (keratin 16)
- LSR (lipolysis stimulated lipoprotein receptor)
- MET (MET proto-oncogene, receptor tyrosine kinase)
- SFN (stratifin)
- STMN1 (stathmin 1)
- TMEM79 (transmembrane protein 79)
- TP63 (tumor protein p63)
- UGCG (UDP-glucose ceramide glucosyltransferase)
